# conjunctival disease

Organism: Homo sapiens
Source: Rat Genome Database disease ontology annotations
Evidence codes: EXP inferred from experiment; IEP expression pattern

An eye disease affecting the conjunctiva, which is the mucous membrane surrounding the eye and interior of the eyelids.

Genes annotated directly (4):
- IL6 (interleukin 6): IEP PMID:19158563
- TNFAIP6 (TNF alpha induced protein 6): IEP PMID:22297496
- CLU (clusterin): IEP PMID:15584350
- DAPK1 (death associated protein kinase 1): EXP from CTD PMID:23872714

Further genes annotated to more specific terms (64):
ADAM3A, ADSS1, AFG3L2, C3, CCL11, CCL2, CCL20, CCL5, CCL7, CCR3, CCR5, CFB, COL1A1, CRP, CX3CR1, CXCL8, CYP2C19, FAS, GSTP1, HLA-B, HLA-DQB1, HLA-DRB1, ICAM1, IFNG, IL10,
IL13, IL17A, IL1B, IL1RN, IL3, IL4R, IQGAP1, IRF1, ITPR1, LAMA3, LAMP2, LCK, MMP2, MMP3, MMP9, MUC1, MUC16, MUC2, MUC4, MUC5AC, NLRP1, NPSR1, NRTN, OSMR, PDGFRB,
PITX2, PLA2G2A, PLG, PTAFR, PTGER3, SACK1H, SCN8A, TGFB1, TLR2, TLR4, TLR9, TNC, TNF, UGP2

Identifier: DOID:4251
Synonyms: conjunctival diseases
Parent terms: is a eye disease
Child terms with annotated genes: ocular pterygium-digital keloid dysplasia syndrome (1); ring dermoid of cornea (1); cicatricial pemphigoid (6); pharyngoconjunctival fever (1); conjunctivochalasis (3); conjunctivitis (53); Junctional Epidermolysis Bullosa 2C, Laryngoonychocutaneous (1); Conjunctival Neoplasms (2)
